PMC9473489-CTM2-12-e990-s010.xlsx-five Down DEGs list-Unnamed 10
Homo sapiens, Enrichr library Rummagene signatures

Study: PMC9473489
Set type: gene sets mined from supplementary tables of open-access papers
Resource: https://rummagene.com/

Labelled down (19):
ADGRG6 ANLN CEP70 DRC11 FZD6 MBLAC2 MEX3B MRTFB MYCBPAP NCAPG NCAPG2 NFXL1 PHOSPHO2 PLCL1 PTK7 TARBP1 TBC1D32 TTK ZGRF1
